Regulator: NHLH2 (nescient helix-loop-helix 2)
Species: Homo sapiens
Database: RegNetwork

Targets (4):
- ASCL1 (achaete-scute family bHLH transcription factor 1)
- HES1 (hes family bHLH transcription factor 1)
- LMO3 (LIM domain only 3)
- MAOA (monoamine oxidase A)
